# NCO2 HAEMATOPOIETIC AND LYMPHOID TISSUE

Organism: Homo sapiens
Source: Enrichr library Cancer Cell Line Encyclopedia
Set type: genes highly expressed in a cancer cell line relative to other lines
Resource: https://portals.broadinstitute.org/ccle/home

Genes (231):
ACP3, ADAM32, ADAMTS14, ADAT2, ADCYAP1, ADD2, ADGRB3, ADGRE2, ADGRL3, AFG1L, AGPAT4-IT1, AIF1, ALAS2, AMHR2, ANGPTL6, ANK1, ANKRD27, ANKRD55, APOC1, APOE, APOL4, ASH2L, ASIC4, ATF7IP2, ATP6V0A2,
ATP7B, BIN2, C6orf163, CA1, CBFA2T3, CCDC54, CCDC61, CCDC62, CCL23, CD33, CD69, CD84, CFAP161, CFAP210, CIB3, CISH, CNTNAP4, COL23A1, CRISP2, CRISP3, CRYBA4, CSMD3, CTNNA3, CYP4A11, DIP2A,
DLK1, DNAH8, EMID1, EPOR, EPX, FAM124B, FAM78A, FCER1A, FGF17, FOXH1, GAB3, GABRG2, GATA1, GATA5, GBGT1, GDPD1, GFI1B, GLOD5, GLUD2, GPR85, GRAP2, GYPA, GYPB, GYPE, HAPLN4,
HBBP1, HBD, HBG2, HBQ1, HEMGN, HEPH, HIC2, HIF3A, HPGD, HPGDS, HPSE2, HSPA12B, HYMAI, ICAM4, ICAM5, IL18RAP, IL40, IL5RA, IQUB, IRX1, ITGAM, ITM2A, KCNH2, KCNJ8, KCNQ5,
KEL, KLF1, LDB1, LDB2, LEPR, LINGO2, LMNTD1, LMO2, LOC100505875, LOC100505976, LOC100506496, LOC100506597, LOC100506599, LOC100507194, LOC100507226, LOC284804, LOC339524, LOC645355, LOC728485, LRRC25, LYL1, LYVE1, MATN1, MCM9, MEG3,
MINPP1, MLC1, MORC3, MS4A2, MS4A4A, MTO1, MYL4, MYO16, MYO1F, N4BP2L1, NECAB1, NFE2, NTRK1, NUP43, ODF1, OR5L2, P2RY1, P2RY14, PHF3, PIEZO2, PIM1, PKLR, PLVAP, PNMT, POLR1H,
PRDM10, PRG2, PRKCB, PRKG1, PRKN, PRNT, PROK2, PSMA8, PTGDR2, PTGER3, QPCTL, RELN, REXO4, RFESD, RGS18, RHAG, RLN3, RMND1, ROBO2, RPL28, SAMSN1, SCARNA17, SELPLG, SFRP2, SIGLEC10,
SIGLEC17P, SIGLEC5, SIGLEC6, SLC10A4, SLC13A3, SLC16A10, SLC16A9, SLC18A2, SLC25A21, SLC6A19, SNORD114-3, SOX21, SPTA1, STAP1, STAR, STAT5A, STXBP5, SURF6, SVOPL, TBPL1, TBXA2R, TCAM1P, TEKT2, TENT5D, TEX15,
TFR2, TIPE2, TM6SF1, TMEM217, TMEM272, TNFRSF25, TRDC, TRDN, TREML2, TTTY12, TVP23A, UBAC1, UBASH3A, UBR3, VWCE, VWDE, WDR64, WT1-AS, ZAR1, ZBTB16, ZDHHC19, ZFP57, ZKSCAN3, ZNF254, ZNF529,
ZNF581, ZNF675, ZNF749, ZNF835, ZSCAN12, ZSCAN32
